transsulfuration
Saccharomyces cerevisiae S288C, Gene Ontology annotations

The interconversion of homocysteine and cysteine via cystathionine. In contrast with enteric bacteria and mammals, Saccharomyces cerevisiae has two transsulfuration pathways employing two separate sets of enzymes.

Identifier: GO:0019346
Synonyms: transsulphuration
Parent terms: is a homocysteine metabolic process; is a proteinogenic amino acid metabolic process
Aspect: biological process
Evidence codes: IBA biological aspect of ancestor; IEA electronic annotation; IMP mutant phenotype

Genes annotated directly (9):
- CYS3 (cystathionine gamma-lyase CYS3): involved in, IMP PMID:8366024; IEA; IBA
- CYS4 (cystathionine beta-synthase CYS4): involved in, IMP PMID:8366024
- HSU1 (cystathionine gamma-synthase): involved in, IEA; IBA
- IRC7 (cysteine-S-conjugate beta-lyase IRC7): involved in, IEA
- MET17 (bifunctional cysteine synthase/O-acetylhomoserine aminocarboxypropyltransferase MET17): involved in, IEA
- STR2 (cystathionine gamma-synthase): involved in, IMP PMID:10821189; IEA; IBA
- STR3 (cystathionine beta-lyase STR3): involved in, IMP PMID:10821189; IEA; IBA
- YHR112C (putative cystathionine beta-lyase): involved in, IEA; IBA
- YML082W (putative cystathionine gamma-synthase): involved in, IEA; IBA
